ketosteroid monooxygenase activity (GO:0047086)
Homo sapiens, miEAA, GO Annotations indirect mature

microRNAs (21):
- hsa-miR-660-3p
- hsa-miR-670-3p
- hsa-miR-6890-3p
- hsa-miR-1304-3p
- hsa-miR-1277-5p
- hsa-miR-155-5p
- hsa-miR-1307-3p
- hsa-miR-5193
- hsa-miR-98-5p
- hsa-miR-4638-5p
- hsa-miR-6749-3p
- hsa-miR-2276-3p
- hsa-miR-1-3p
- hsa-miR-6741-3p
- hsa-miR-4268
- hsa-miR-1247-3p
- hsa-miR-335-3p
- hsa-miR-193b-3p
- hsa-miR-3658
- hsa-miR-1298-5p
- hsa-miR-4284
